Organism: Homo sapiens
Source: DisGeNET, all sources
Class: Finding

Score 0.3 or more (20):
- JAG1 (jagged canonical Notch ligand 1)
- AK2 (adenylate kinase 2)
- BDNF (brain derived neurotrophic factor)
- CACNA1D (calcium voltage-gated channel subunit alpha1 D)
- GJB2 (gap junction protein beta 2)
- GJB3 (gap junction protein beta 3)
- SMAD4 (SMAD family member 4)
- MITF (melanocyte inducing transcription factor)
- NR4A2 (nuclear receptor subfamily 4 group A member 2)
- PAX3 (paired box 3)
- POLD1 (DNA polymerase delta 1, catalytic subunit)
- CDC14A (cell division cycle 14A)
- OTOF (otoferlin)
- CLDN14 (claudin 14)
- PCDH15 (protocadherin related 15)
- ESPN (espin)
- SERAC1 (serine active site containing 1)
- TMTC2 (transmembrane O-mannosyltransferase targeting cadherins 2)
- SLC26A5 (solute carrier family 26 member 5)
- PJVK (pejvakin)

Disease: Bilateral Deafness
UMLS: C3665473
